Felis catus: curated Gene Ontology annotations (part 1 of 4)
Source: UniProt-GOA
Evidence codes: EXP inferred from experiment; IDA direct assay; IPI physical interaction; ISS sequence or structural similarity; ND no data; TAS traceable author statement

1-alkyl-2-acetylglycerophosphocholine esterase complex (cellular component, GO:0008247)
- PAFAH1B1 (Platelet-activating factor acetylhydrolase IB subunit beta): part of, ISS

AIM2 inflammasome complex (cellular component, GO:0097169)
- CASP1 (Caspase-1): part of, ISS

BAX complex (cellular component, GO:0097144)
- bax (Apoptosis regulator BAX): part of, ISS

BRCA2-MAGE-D1 complex (cellular component, GO:0033593)
- BRCA2 (Breast cancer type 2 susceptibility protein homolog): part of, ISS

Bcl-2 family protein complex (cellular component, GO:0097136)
- bax: part of, ISS

Cajal body (cellular component, GO:0015030)
- SMN1 (Survival of motor neuron protein): located in, ISS

FAR/SIP/STRIPAK complex (cellular component, GO:0090443)
- CTTNBP2 (Cortactin-binding protein 2): part of, ISS

GAIT complex (cellular component, GO:0097452)
- GAPDH (Glyceraldehyde-3-phosphate dehydrogenase): part of, ISS

Gemini of Cajal bodies (cellular component, GO:0097504)
- SMN1: located in, ISS

Golgi apparatus (cellular component, GO:0005794)
- PRNP (Major prion protein): located in, ISS
- ADRB2 (Beta-2 adrenergic receptor): located in, ISS
- MYOC (Myocilin): located in, ISS
- PTGDS (Prostaglandin-H2 D-isomerase): located in, ISS
- PROC (Vitamin K-dependent protein C): located in, ISS

Golgi cisterna (cellular component, GO:0031985)
- GGTA1 (N-acetyllactosaminide alpha-1,3-galactosyltransferase): located in, ISS

Golgi-associated vesicle (cellular component, GO:0005798)
- APP (Amyloid-beta precursor protein): located in, ISS

IPAF inflammasome complex (cellular component, GO:0072557)
- CASP1: part of, ISS

MLL1 complex (cellular component, GO:0071339)
- MAX (Protein max): part of, ISS

NLRP1 inflammasome complex (cellular component, GO:0072558)
- CASP1: part of, ISS

NLRP3 inflammasome complex (cellular component, GO:0072559)
- CASP1: part of, ISS

PCNA-p21 complex (cellular component, GO:0070557)
- CDKN1A (Cyclin-dependent kinase inhibitor 1): part of, ISS

PcG protein complex (cellular component, GO:0031519)
- BMI1 (Polycomb complex protein BMI-1): part of, ISS

RNA polymerase II transcription regulator complex (cellular component, GO:0090575)
- Q9XSY6 (Heterogeneous nuclear ribonucleoprotein A/B): part of, ISS

SMN complex (cellular component, GO:0032797)
- SMN1: part of, ISS

SMN-Sm protein complex (cellular component, GO:0034719)
- SMN1: part of, ISS

activin A complex (cellular component, GO:0043509)
- INHBA (Inhibin beta A chain): part of, ISS

anchoring junction (cellular component, GO:0070161)
- CXCR4 (C-X-C chemokine receptor type 4): located in, ISS

apical part of cell (cellular component, GO:0045177)
- MDP (Dipeptidase): located in, ISS

apical plasma membrane (cellular component, GO:0016324)
- SLC20A2 (Sodium-dependent phosphate transporter 2): located in, ISS
- CTSL (Procathepsin L): located in, ISS
- CD34: located in, ISS
- ACE2 (Angiotensin-converting enzyme 2): located in, ISS
- KCNE1 (Potassium voltage-gated channel subfamily E member 1): located in, ISS

autolysosome (cellular component, GO:0044754)
- FTL (Ferritin light chain): located in, ISS

basal plasma membrane (cellular component, GO:0009925)
- CD34: located in, ISS

basolateral plasma membrane (cellular component, GO:0016323)
- DIO1 (Type I iodothyronine deiodinase): located in, ISS
- KCNQ1 (Potassium voltage-gated channel subfamily KQT member 1): located in, ISS
- PDGFB (Platelet-derived growth factor subunit B): located in, ISS
- TSHR (Thyrotropin receptor): located in, ISS

brush border membrane (cellular component, GO:0031526)
- SLC20A2: located in, ISS

caveola (cellular component, GO:0005901)
- CAV1 (Caveolin-1): located in, ISS
- CAV2 (Caveolin-2): located in, ISS PMID:15703204

cell cortex (cellular component, GO:0005938)
- OOEP (Oocyte-expressed protein homolog): located in, ISS

cell periphery (cellular component, GO:0071944)
- apM1 (C1q domain-containing protein): located in, ISS

cell surface (cellular component, GO:0009986)
- ITGB1 (Integrin beta-1): located in, ISS
- DPP4 (Dipeptidyl peptidase 4): located in, ISS
- CD40LG (CD40 ligand): located in, ISS
- CD63 (CD63 antigen): located in, ISS
- CSF1R (Macrophage colony-stimulating factor 1 receptor): located in, ISS
- ARSB (Arylsulfatase B): located in, ISS
- ACE2: located in, ISS
- PDGFB: located in, ISS
- apM1: located in, ISS

centriole (cellular component, GO:0005814)
- BIRC5 (Baculoviral IAP repeat-containing protein 5): located in, ISS

centrosome (cellular component, GO:0005813)
- TP53 (Cellular tumor antigen p53): located in, ISS
- BRCA2: located in, ISS

chromaffin granule (cellular component, GO:0042583)
- CTSL: located in, ISS

chromosome (cellular component, GO:0005694)
- MYC (Myc proto-oncogene protein): located in, ISS
- BIRC5: located in, ISS

chromosome passenger complex (cellular component, GO:0032133)
- BIRC5: part of, ISS

chromosome, centromeric region (cellular component, GO:0000775)
- BIRC5: located in, ISS

cortical granule (cellular component, GO:0060473)
- HEXB (Beta-hexosaminidase subunit beta): located in, ISS

cytoplasm (cellular component, GO:0005737)
- RPL24 (Large ribosomal subunit protein eL24): located in, ISS
- BMI1: located in, ISS
- RPL17 (Large ribosomal subunit protein uL22): located in, ISS
- FTL: located in, ISS
- RPS3A (Small ribosomal subunit protein eS1): located in, ISS
- GBE1 (1,4-alpha-glucan-branching enzyme): located in, ISS
- ESR1 (Estrogen receptor): located in, ISS
- GAP43 (Neuromodulin): located in, ISS
- IL1A (Interleukin-1 alpha): located in, ISS
- APOBEC3CA (DNA dC->dU-editing enzyme APOBEC-3Ca): located in, ISS
- C0HME0 (Uncharacterized protein C11orf96 homolog): located in, EXP PMID:35538492
- CRYAA (Alpha-crystallin A chain): located in, ISS
- MDM2 (E3 ubiquitin-protein ligase Mdm2): located in, ISS
- QKI (KH domain-containing RNA-binding protein QKI): located in, ISS
- TP53: located in, ISS
- CDKN1A: located in, ISS
- KCNQ1: located in, ISS
- MYC: located in, ISS
- APOBEC3H (DNA dC->dU-editing enzyme APOBEC-3H): located in, ISS
- FES (Tyrosine-protein kinase Fes/Fps): located in, ISS
- RPS17 (Small ribosomal subunit protein eS17): located in, ISS
- OOEP: located in, ISS
- PKM (Pyruvate kinase PKM): located in, ISS
- Q1HCN8 (Corticoliberin): located in, IDA (part of pancreas; part of ganglion; part of connective tissue) PMID:6340106
- CASP1: located in, ISS
- FTH1 (Ferritin heavy chain): located in, ISS
- BGLAP (Osteocalcin): located in, ISS
- CD34: located in, ISS
- TFF3 (Trefoil factor 3): located in, ISS
- KITLG (Kit ligand): located in, ISS
- ACE2: located in, ISS
- NAT1 (Arylamine N-acetyltransferase 1): located in, IDA PMID:10022754
- CAV1: located in, ISS
- UBA52 (Ubiquitin-ribosomal protein eL40 fusion protein): located in, ISS
- EEF1A1 (Elongation factor 1-alpha 1): located in, ISS
- PDGFB: located in, ISS
- PPIA (Peptidyl-prolyl cis-trans isomerase A): located in, ISS
- CD5L (CD5 antigen-like): located in, ISS
- SMN1: located in, ISS
- TES (Testin): located in, ISS
- RPL41 (Small ribosomal subunit protein eS32): located in, ISS
- RPS7 (Small ribosomal subunit protein eS7): located in, ISS
- RPS4X (Small ribosomal subunit protein eS4): located in, ISS
- BDNF (Neurotrophic factor BDNF precursor form): located in, ISS
- CYP1A1 (Cytochrome P450 1A1): located in, ISS
- Q9XSY6: located in, ISS
- SRY (Sex-determining region Y protein): located in, ISS
- GAPDH: located in, ISS
- BIRC5: located in, ISS
- CASP3 (Caspase-3): located in, ISS
- C5NM73 (C-C motif chemokine): located in, ISS

cytoplasmic lattice (cellular component, GO:0140095)
- OOEP: is active in, ISS

cytoplasmic microtubule (cellular component, GO:0005881)
- BIRC5: located in, ISS

cytoplasmic side of plasma membrane (cellular component, GO:0009898)
- FES: located in, ISS

cytoplasmic vesicle (cellular component, GO:0031410)
- FES: colocalizes with, ISS
- MYOC: located in, ISS
- APP: located in, ISS

cytoplasmic vesicle membrane (cellular component, GO:0030659)
- KCNQ1: located in, ISS

cytosol (cellular component, GO:0005829)
- IL1A: located in, ISS
- bax: located in, ISS
- MCL1 (Induced myeloid leukemia cell differentiation protein Mcl-1 homolog): located in, ISS
- PPIA: located in, ISS
- SMN1: located in, ISS
- GAPDH: located in, ISS
- BIRC5: located in, ISS
- C5NM73: located in, ISS

dendritic spine (cellular component, GO:0043197)
- CTTNBP2: located in, ISS

early endosome (cellular component, GO:0005769)
- TLR4 (Toll-like receptor 4): located in, ISS
- ADRB2: located in, ISS
- ADRB1 (Beta-1 adrenergic receptor): located in, ISS
- KCNQ1: located in, ISS; colocalizes with, ISS
- APP: located in, ISS; part of, ISS
- CXCR4: located in, ISS

early phagosome (cellular component, GO:0032009)
- TLR9 (Toll-like receptor 9): located in, ISS

egg coat (cellular component, GO:0035805)
- ZP3 (Zona pellucida sperm-binding protein 3): located in, ISS
- ZP2 (Zona pellucida sperm-binding protein 2): located in, ISS
- ZP4 (Zona pellucida sperm-binding protein 4): located in, ISS

endocytic vesicle (cellular component, GO:0030139)
- DPP4: located in, ISS

endolysosome (cellular component, GO:0036019)
- TLR9: located in, ISS

endoplasmic reticulum (cellular component, GO:0005783)
- CTSW (Cathepsin W): located in, ISS
- bax: located in, ISS
- TLR9: located in, ISS
- TP53: located in, ISS
- KCNQ1: located in, ISS; colocalizes with, ISS
- Q8MI49 (SSD domain-containing protein): located in, ISS
- MYOC: located in, ISS
- Q8MKD8 (SSD domain-containing protein): located in, ISS
- NPC1 (SSD domain-containing protein): located in, ISS
- apM1: located in, ISS
- PROC: located in, ISS
- ZP2: located in, ISS

endoplasmic reticulum membrane (cellular component, GO:0005789)
- G6PC1 (Glucose-6-phosphatase catalytic subunit 1): located in, ISS
- ATP2A2 (Sarcoplasmic/endoplasmic reticulum calcium ATPase 2): located in, ISS
- bax: located in, ISS
- TLR9: located in, ISS
- CYP1A2 (Cytochrome P450 1A2): located in, ISS
- DIO1: located in, ISS
- CYP1A1: located in, ISS
- CYP17A1 (Steroid 17-alpha-hydroxylase/17,20 lyase): located in, ISS

endosome (cellular component, GO:0005768)
- TLR9: located in, ISS
- CAV1: located in, ISS

euchromatin (cellular component, GO:0000791)
- PSIP1 (PC4 and SFRS1-interacting protein): located in, ISS

external side of plasma membrane (cellular component, GO:0009897)
- CD34: located in, ISS

extracellular exosome (cellular component, GO:0070062)
- MYOC: located in, ISS

extracellular matrix (cellular component, GO:0031012)
- ZP3: located in, ISS
- ZP2: located in, ISS

extracellular region (cellular component, GO:0005576)
- IL18 (Interleukin-18): located in, ISS
- PENK (Proenkephalin-A): located in, ISS
- CELA1 (Chymotrypsin-like elastase family member 1): located in, ISS
- BCAN (Brevican core protein): located in, ISS
- IL1A: located in, ISS
- CD40LG: located in, ISS
- IFNB1 (Interferon beta): located in, ISS
- PTH (Parathyroid hormone): located in, ISS
- APOA4 (Apolipoprotein A-IV): located in, ISS
- MAN2B1 (Lysosomal alpha-mannosidase): located in, ISS
- CCL17 (C-C motif chemokine 17): located in, ISS
- IL12A (Interleukin-12 subunit alpha): located in, ISS
- LEP (Leptin): located in, ISS
- RBP4 (Retinol binding protein 4): located in, IDA PMID:2015342
- ASIP (Agouti-signaling protein): located in, ISS
- IL10 (Interleukin-10): located in, ISS
- F9 (Coagulation factor IX): located in, ISS
- MYOC: located in, ISS
- IAPP (Islet amyloid polypeptide): located in, ISS
- LPL (Lipoprotein lipase): located in, ISS
- CSF2 (Granulocyte-macrophage colony-stimulating factor): located in, ISS
- CTSL: located in, ISS
- PNLIP (Pancreatic triacylglycerol lipase): located in, ISS
- IL1B (Interleukin-1 beta): located in, ISS
- BGLAP: located in, EXP PMID:6334077
- CXCL12 (Stromal cell-derived factor 1): is active in, ISS
- PPIA: located in, ISS
- IL6 (Interleukin-6): located in, ISS
- WNT2 (Protein Wnt-2): located in, ISS
- CD5L: located in, EXP PMID:27731392
- IFNG (Interferon gamma): located in, ISS
- NPPA (Natriuretic peptides A): located in, ISS
- INHBA: located in, ISS
- ZP3: located in, ISS
- NPPB (Natriuretic peptides B): located in, ISS
- APOC1 (Apolipoprotein C-I): located in, ISS
- BDNF: located in, ISS
- PTGDS: located in, ISS
- PPY (Pancreatic polypeptide prohormone): located in, ISS
- apM1: located in, ISS
- CGA (Glycoprotein hormones alpha chain): located in, ISS
- PROC: located in, ISS
- IL5 (Interleukin-5): located in, ISS
- C5NM73: located in, ISS

ferritin complex (cellular component, GO:0070288)
- FTL: part of, ISS

filopodium (cellular component, GO:0030175)
- KITLG: located in, ISS

focal adhesion (cellular component, GO:0005925)
- ITGB1: located in, ISS
- FES: located in, ISS

follicle-stimulating hormone complex (cellular component, GO:0016914)
- CGA: part of, ISS

glomerular endothelium fenestra (cellular component, GO:0036053)
- CD34: part of, ISS

heterochromatin (cellular component, GO:0000792)
- PSIP1: located in, ISS

inhibin A complex (cellular component, GO:0043512)
- INHBA: part of, ISS

integrin alpha9-beta1 complex (cellular component, GO:0034679)
- ITGB1: part of, ISS

intercellular bridge (cellular component, GO:0045171)
- CD34: located in, ISS

interphase microtubule organizing center (cellular component, GO:0031021)
- BIRC5: located in, ISS

kinetochore (cellular component, GO:0000776)
- BIRC5: located in, ISS

lamellipodium (cellular component, GO:0030027)
- DPP4: located in, ISS
- KITLG: located in, ISS

late endosome (cellular component, GO:0005770)
- CXCR4: located in, ISS

late endosome membrane (cellular component, GO:0031902)
- CD63: located in, ISS

lipopolysaccharide receptor complex (cellular component, GO:0046696)
- TLR4: part of, ISS

lysosomal lumen (cellular component, GO:0043202)
- MAN2B1: located in, ISS

lysosomal membrane (cellular component, GO:0005765)
- CD63: located in, ISS

lysosome (cellular component, GO:0005764)
- HEXB: located in, ISS
- TLR9: located in, ISS
- CTSL: located in, ISS
- IL1B: located in, ISS
- FTH1: located in, ISS
- CD34: located in, ISS
- CXCR4: located in, ISS
- GLB1 (Beta-galactosidase): located in, ISS

melanosome (cellular component, GO:0042470)
- ITGB1: located in, ISS
- MLPH (Melanophilin): located in, ISS
- TFRC (Transferrin receptor protein 1): located in, ISS
- CD63: located in, ISS
- TYR (Tyrosinase): located in, ISS

melanosome membrane (cellular component, GO:0033162)
- TYRP1 (5,6-dihydroxyindole-2-carboxylic acid oxidase): located in, ISS
- TYR: located in, ISS

membrane (cellular component, GO:0016020)
- ITGB1: located in, ISS
- RHO (Rhodopsin): located in, ISS
- CD9 (CD9 antigen): located in, ISS
- OPN4 (Melanopsin): located in, TAS PMID:15842746
- FSHR (Follicle-stimulating hormone receptor): located in, ISS
- MCL1: located in, ISS
- APP: located in, ISS
- PRPH2 (Peripherin-2): located in, ISS
- LVRN (Aminopeptidase Q): located in, ISS

membrane raft (cellular component, GO:0045121)
- PRNP: colocalizes with, ISS
- KCNQ1: located in, ISS
- CAV1: located in, ISS
- KCNE1: located in, ISS
- CNR1 (Cannabinoid receptor 1): located in, ISS

microtubule cytoskeleton (cellular component, GO:0015630)
- FES: located in, ISS
- GAPDH: located in, ISS

midbody (cellular component, GO:0030496)
- BIRC5: located in, ISS

mitochondrial inner membrane (cellular component, GO:0005743)
- MT-ND2 (NADH-ubiquinone oxidoreductase chain 2): located in, ISS
- MT-CO1 (Cytochrome c oxidase subunit 1): located in, ISS
- MT-CO3 (Cytochrome c oxidase subunit 3): located in, ISS
- MT-ND3 (NADH-ubiquinone oxidoreductase chain 3): located in, ISS
- MYOC: located in, ISS
- MT-CO2 (Cytochrome c oxidase subunit 2): located in, ISS
- MT-ND4 (NADH-ubiquinone oxidoreductase chain 4): located in, ISS
- MT-ND5 (NADH-ubiquinone oxidoreductase chain 5): located in, ISS
- MT-ND1 (NADH-ubiquinone oxidoreductase chain 1): located in, ISS
- MT-ND4L (NADH-ubiquinone oxidoreductase chain 4L): located in, ISS
- MT-ND6 (NADH-ubiquinone oxidoreductase chain 6): located in, ISS
- CYP1A1: located in, ISS
- MT-CYB (Cytochrome b): located in, ISS

mitochondrial intermembrane space (cellular component, GO:0005758)
- ALPL (Alkaline phosphatase, tissue-nonspecific isozyme): located in, ISS; is active in, ISS
- MYOC: located in, ISS

mitochondrial matrix (cellular component, GO:0005759)
- TP53: located in, ISS
- MDH2 (Malate dehydrogenase, mitochondrial): located in, ISS

mitochondrial membrane (cellular component, GO:0031966)
- ALPL: located in, ISS; is active in, ISS

mitochondrial outer membrane (cellular component, GO:0005741)
- bcl-2 (Apoptosis regulator Bcl-2): located in, ISS
- MYOC: located in, ISS

mitochondrial permeability transition pore complex (cellular component, GO:0005757)
- bax: part of, ISS

mitochondrion (cellular component, GO:0005739)
- bax: located in, ISS
- TP53: located in, ISS
- bcl-2: located in, ISS
- MYOC: located in, ISS
- MDH2: located in, ISS
- AGXT (Alanine--glyoxylate aminotransferase): located in, TAS PMID:7813517

monoatomic ion channel complex (cellular component, GO:0034702)
- KCNQ1: part of, ISS

multivesicular body (cellular component, GO:0005771)
- ZP2: located in, ISS

multivesicular body membrane (cellular component, GO:0032585)
- CD63: located in, ISS

multivesicular body, internal vesicle (cellular component, GO:0097487)
- CD63: located in, ISS

node of Ranvier (cellular component, GO:0033268)
- MYOC: located in, ISS

nuclear envelope (cellular component, GO:0005635)
- Q8MI49: located in, ISS
- Q8MKD8: located in, ISS
- NPC1: located in, ISS

nuclear membrane (cellular component, GO:0031965)
- PTGDS: located in, ISS

nuclear speck (cellular component, GO:0016607)
- SRY: located in, ISS

nucleolus (cellular component, GO:0005730)
- MDM2: located in, ISS
- TP53: located in, ISS
- MYC: located in, ISS
- EEF1A1: located in, ISS

nucleoplasm (cellular component, GO:0005654)
- MDM2: located in, ISS
- MYC: located in, ISS
- SMN1: located in, ISS

nucleus (cellular component, GO:0005634)
- BMI1: located in, ISS
- RPS3A: located in, ISS
- ESR1: located in, ISS
- IL1A: located in, ISS
- PSIP1: located in, ISS
- APOBEC3CA: located in, ISS
- CRYAA: located in, ISS
- bax: located in, ISS
- MDM2: located in, ISS
- QKI: located in, ISS
- TP53: located in, ISS
- CDKN1A: located in, ISS
- MYC: located in, ISS
- OOEP: located in, ISS
- BRCA2: located in, ISS
- PKM: located in, ISS
- EEF1A1: located in, ISS
- PPIA: located in, ISS
- FASLG (Tumor necrosis factor ligand superfamily member 6): located in, ISS
- SMN1: located in, ISS
- PDC (Phosducin): located in, ISS
- Q9XSY6: located in, ISS
- SRY: located in, ISS
- GAPDH: located in, ISS
- BIRC5: located in, ISS

perikaryon (cellular component, GO:0043204)
- GAP43: located in, ISS
- OPN4: located in, ISS
- APP: located in, ISS
- SMN1: located in, ISS
- NPPA: located in, ISS

perinuclear region of cytoplasm (cellular component, GO:0048471)
- Q8MI49: located in, ISS
- CD34: located in, ISS
- Q6X2S3 (TGF-beta family profile domain-containing protein): located in, ISS
- Q8MKD8: located in, ISS
- BDNF: located in, ISS
- CAV2: located in, ISS PMID:18081315
- NPC1: located in, ISS
- apM1: located in, ISS

peroxisome (cellular component, GO:0005777)
- AGXT: located in, TAS PMID:7813517; located in, ISS

photoreceptor disc membrane (cellular component, GO:0097381)
- RHO: located in, ISS

photoreceptor inner segment (cellular component, GO:0001917)
- PDC: located in, ISS
- PRPH2: located in, ISS

photoreceptor inner segment membrane (cellular component, GO:0060342)
- RHO: located in, ISS

photoreceptor outer segment (cellular component, GO:0001750)
- PDE6G (Rod cGMP 3',5'-cyclic phosphodiesterase subunit gamma): located in, ISS

photoreceptor outer segment membrane (cellular component, GO:0042622)
- RHO: located in, ISS

pi-body (cellular component, GO:0071546)
- ASZ1 (Ankyrin repeat, SAM and basic leucine zipper domain-containing protein 1): located in, ISS

plasma membrane (cellular component, GO:0005886)
- ITGB1: located in, ISS
- TLR4: located in, ISS
- RHO: located in, ISS
- ALPL: located in, IDA PMID:7574682
- PRNP: located in, ISS
- ADRB2: located in, ISS
- ADRB1: located in, ISS
- TFRC: located in, ISS
- GAP43: located in, ISS
- CD9: located in, ISS
- CD40LG: located in, ISS
- DIO1: located in, ISS
- OPN4: located in, ISS
- KCNQ1: located in, ISS
- FSHR: located in, ISS
- SLC20A2: located in, ISS
- Q8MI49: located in, ISS
- CD63: located in, ISS
- MC1R (Melanocyte-stimulating hormone receptor): located in, ISS
- HTR1B (5-hydroxytryptamine receptor 1B): located in, ISS
- CHRNA1 (Acetylcholine receptor subunit alpha): located in, ISS
- LPL: located in, ISS
- SLC8A1 (Sodium/calcium exchanger 1): located in, ISS
- CASP1: located in, ISS
- CD3E (T-cell surface glycoprotein CD3 epsilon chain): located in, ISS
- CD34: located in, ISS
- KITLG: located in, ISS
- ACE2: located in, ISS
- APP: located in, ISS
- CAV1: located in, ISS
- EEF1A1: located in, ISS
- ANPEP (Aminopeptidase N): located in, EXP PMID:8970993; located in, EXP PMID:12417943; located in, ISS
- TSHR: located in, ISS
- FCGR3A (Low affinity immunoglobulin gamma Fc region receptor III-A): located in, ISS
- Slc20a1 (Sodium-dependent phosphate transporter 1): located in, ISS
- KCNE1: located in, ISS
- Q8MKD8: located in, ISS
- CD8A (T-cell surface glycoprotein CD8 alpha chain): located in, ISS
- ZP3: located in, ISS
- CXCR4: located in, ISS
- NPC1: located in, ISS
- CD28 (T-cell-specific surface glycoprotein CD28): located in, ISS
- MDP: located in, ISS
- CD8B (T-cell surface glycoprotein CD8 beta chain): located in, ISS
- ZP2: located in, ISS
- CNR1: located in, ISS
- FLVCR1 (Choline/ethanolamine transporter FLVCR1): located in, ISS; is active in, ISS
- ZP4: located in, ISS

plasma membrane raft (cellular component, GO:0044853)
- CAV2: located in, ISS PMID:15569306

pore complex (cellular component, GO:0046930)
- bax: part of, ISS

postsynaptic membrane (cellular component, GO:0045211)
- CHRNA1: located in, ISS

presynapse (cellular component, GO:0098793)
- CNR1: located in, ISS

protein-containing complex (cellular component, GO:0032991)
- ALB (Albumin): part of, ISS
- G3XEW6 (Peptidyl-prolyl cis-trans isomerase): part of, ISS
- BRCA2: part of, ISS

proton-transporting ATP synthase complex (cellular component, GO:0045259)
- MT-ATP8 (ATP synthase F(0) complex subunit 8): part of, ISS
- MT-ATP6 (ATP synthase F(0) complex subunit a): part of, ISS

recycling endosome (cellular component, GO:0055037)
- ITGB1: located in, ISS
- APP: located in, ISS

respiratory chain complex I (cellular component, GO:0045271)
- MT-ND4L: part of, ISS

respiratory chain complex IV (cellular component, GO:0045277)
- MT-CO1: part of, ISS
- MT-CO3: part of, ISS
- MT-CO2: part of, ISS

ribonucleoprotein complex (cellular component, GO:1990904)
- RPS3A: part of, ISS
- RPS4X: part of, ISS

ribosome (cellular component, GO:0005840)
- RPS4X: located in, ISS

rough endoplasmic reticulum (cellular component, GO:0005791)
- MYOC: located in, ISS
- PKM: located in, ISS
- PTGDS: located in, ISS

sarcoplasmic reticulum membrane (cellular component, GO:0033017)
- ATP2A2: located in, ISS

secretory granule (cellular component, GO:0030141)
- BRCA2: located in, ISS

signaling receptor complex (cellular component, GO:0043235)
- ADRB2: part of, ISS
- ADRB3 (Beta-3 adrenergic receptor): part of, ISS
- FSHR: part of, ISS

site of double-strand break (cellular component, GO:0035861)
- BRCA2: is active in, ISS

small-subunit processome (cellular component, GO:0032040)
- RPS3A: part of, ISS
- RPS17: part of, ISS
- RPS7: part of, ISS
- RPS4X: part of, ISS

spindle microtubule (cellular component, GO:0005876)
- BIRC5: located in, ISS

striated muscle thin filament (cellular component, GO:0005865)
- Q8HYJ1 (Troponin T, cardiac muscle): located in, ISS

synapse (cellular component, GO:0045202)
- GAP43: located in, ISS

troponin complex (cellular component, GO:0005861)
- Q8HYJ1: part of, ISS

ubiquitin ligase complex (cellular component, GO:0000151)
- BMI1: part of, ISS

voltage-gated potassium channel complex (cellular component, GO:0008076)
- KCNE1: colocalizes with, ISS

B cell apoptotic process (biological process, GO:0001783)
- bax: involved in, ISS

B cell proliferation (biological process, GO:0042100)
- CD40LG: involved in, ISS

CD4-positive, alpha-beta T cell lineage commitment (biological process, GO:0043373)
- CTSL: involved in, ISS

CXCL12-activated CXCR4 signaling pathway (biological process, GO:0038160)
- CXCL12: involved in, ISS
- CXCR4: involved in, ISS

DNA damage response (biological process, GO:0006974)
- MYC: involved in, ISS
- TP53: involved in, ISS

DNA recombinase assembly (biological process, GO:0000730)
- BRCA2: involved in, ISS

DNA-templated transcription termination (biological process, GO:0006353)
- SMN1: involved in, ISS

ERBB2-ERBB3 signaling pathway (biological process, GO:0038133)
- MYOC: involved in, ISS

Fc receptor signaling pathway (biological process, GO:0038093)
- KIT (Mast/stem cell growth factor receptor Kit): involved in, ISS

G protein-coupled opsin signaling pathway (biological process, GO:0016056)
- RHO: involved in, ISS

G protein-coupled receptor signaling pathway (biological process, GO:0007186)
- RHO: involved in, ISS
- FSHR: involved in, ISS
- CCL5 (C-C motif chemokine 5): involved in, ISS
- CGA: involved in, ISS

G1/S transition of mitotic cell cycle (biological process, GO:0000082)
- MYC: involved in, ISS

G2/M transition of mitotic cell cycle (biological process, GO:0000086)
- BIRC5: involved in, ISS

GABA shunt (biological process, GO:0006540)
- GAD1 (Glutamate decarboxylase 1): involved in, ISS

Kit signaling pathway (biological process, GO:0038109)
- KIT: involved in, ISS

MAPK cascade (biological process, GO:0000165)
- MYC: involved in, ISS

T cell chemotaxis (biological process, GO:0010818)
- C5NM73: involved in, ISS

T cell costimulation (biological process, GO:0031295)
- DPP4: involved in, ISS
- CAV1: involved in, ISS

T cell differentiation (biological process, GO:0030217)
- KIT: involved in, ISS
- LEP: involved in, ISS

T cell receptor signaling pathway (biological process, GO:0050852)
- CD3E: involved in, ISS

T-helper 17 cell lineage commitment (biological process, GO:0072540)
- IL6: involved in, ISS

absorption of visible light (biological process, GO:0016038)
- RHO: involved in, ISS
- OPN1LW (Long-wave-sensitive opsin 1): involved in, ISS

actin cytoskeleton organization (biological process, GO:0030036)
- KIT: involved in, ISS

actin filament organization (biological process, GO:0007015)
- OOEP: involved in, ISS

activation of protein kinase B activity (biological process, GO:0032148)
- PPIA: involved in, ISS

activation of protein kinase C activity (biological process, GO:1990051)
- LEP: involved in, ISS

activin receptor signaling pathway (biological process, GO:0032924)
- Q6X2S3: involved in, ISS
- INHBA: involved in, ISS

adenylate cyclase-activating G protein-coupled receptor signaling pathway (biological process, GO:0007189)
- OPN4: involved in, ISS
- TSHR: involved in, ISS

adenylate cyclase-activating adrenergic receptor signaling pathway (biological process, GO:0071880)
- ADRB2: involved in, ISS
- ADRB3: involved in, ISS
- ADRB1: involved in, ISS
